Organism: Rattus norvegicus
Source: Gene Ontology annotations
Aspect: biological process
Evidence codes: IMP mutant phenotype; ISO sequence orthology

Genes annotated directly (5):
- Chrd (chordin): involved in, ISO
- Igsf11 (immunoglobulin superfamily, member 11): involved in, IMP (has input Gria2; has input AMPA glutamate receptor complex) PMID:26595655
- Lgals5 (galectin 5): involved in, ISO
- Pex5l (peroxisomal biogenesis factor 5-like): acts upstream of or within, ISO
- Sp100 (SP100 nuclear body protein): involved in, ISO

Shown not to apply (2):
- Lgals1 (galectin 1): involved in, ISO
- Lgals3 (galectin 3): involved in, ISO

Further genes annotated to more specific terms (59):
- Adcy6 (adenylate cyclase 6)
- Akt1 (AKT serine/threonine kinase 1)
- Ank3 (ankyrin 3)
- Arl2 (ARF like GTPase 2)
- Arl2bp (ARF like GTPase 2 binding protein)
- Bard1 (BRCA1 associated RING domain 1)
- Bbs4 (Bardet-Biedl syndrome 4)
- Cav1 (caveolin 1)
- Ccdc88a (coiled-coil and HOOK domain protein 88A)
- Cd4 (Cd4 molecule)
- Cdk5 (cyclin-dependent kinase 5)
- Cog7 (component of oligomeric golgi complex 7)
- Dbn1 (drebrin 1)
- Erlec1 (endoplasmic reticulum lectin 1)
- Fam76b (family with sequence similarity 76, member B)
- Fkrp (fukutin related protein)
- Frey1 (Frey regulator of sperm-oocyte fusion 1)
- Gja1 (gap junction protein, alpha 1)
- Golph3 (golgi phosphoprotein 3)
- Grik5 (glutamate ionotropic receptor kainate type subunit 5)
- Grk2 (G protein-coupled receptor kinase 2)
- Hdac3 (histone deacetylase 3)
- Hk1 (hexokinase 1)
- Hk2 (hexokinase 2)
- Hnrnpu (heterogeneous nuclear ribonucleoprotein U)
- Hspa5 (heat shock protein family A (Hsp70) member 5)
- Insig1 (insulin induced gene 1)
- Insig2 (insulin induced gene 2)
- Kdelr1 (KDEL endoplasmic reticulum protein retention receptor 1)
- Kdelr2 (KDEL endoplasmic reticulum protein retention receptor 2)
- Kdelr3 (KDEL endoplasmic reticulum protein retention receptor 3)
- LOC120102490 (insulin-induced gene 1 protein-like)
- Mdfi (MyoD family inhibitor)
- Morc3 (MORC family CW-type zinc finger 3)
- Mprip (myosin phosphatase Rho interacting protein)
- Nr5a1 (nuclear receptor subfamily 5, group A, member 1)
- Os9 (OS9, endoplasmic reticulum lectin)
- Park7 (Parkinsonism associated deglycase)
- Pgr (progesterone receptor)
- Pink1 (PTEN induced kinase 1)
- Pkp2 (plakophilin 2)
- Pml (PML nuclear body scaffold)
- Rangap1 (RAN GTPase activating protein 1)
- Rer1 (retention in endoplasmic reticulum sorting receptor 1)
- Rit2 (Ras-like without CAAX 2)
- Skp1 (S-phase kinase-associated protein 1)
- Sorl1 (sortilin related receptor 1)
- Srgn (serglycin)
- Sufu (SUFU negative regulator of hedgehog signaling)
- Sun1 (Sad1 and UNC84 domain containing 1)
- Sun2 (Sad1 and UNC84 domain containing 2)
- Supt7l (SPT7 like, STAGA complex subunit gamma)
- Syne1 (spectrin repeat containing nuclear envelope protein 1)
- Taf3 (TATA-box binding protein associated factor 3)
- Taf8 (TATA-box binding protein associated factor 8)
- Tmed2 (transmembrane p24 trafficking protein 2)
- Topors (TOP1 binding arginine/serine rich protein, E3 ubiquitin ligase)
- Tspo (translocator protein)
- Txn1 (thioredoxin 1)

GO term: maintenance of protein location
Any process in which a protein is maintained in a location and prevented from moving elsewhere. These include sequestration, stabilization to prevent transport elsewhere and the active retrieval of proteins that do move away.
Identifier: GO:0045185
Parent terms: is a maintenance of location; part of intracellular protein localization
Child terms with annotated genes: maintenance of protein location in cell (60)
